Mouth Abnormalities
Homo sapiens, DisGeNET, all sources

UMLS: C0026633
Class: Congenital Abnormality

Score 0.3 or more (1):
- PCSK5 (proprotein convertase subtilisin/kexin type 5)

Score 0.1 to 0.3 (25):
AR, ABCC6, ASCL1, CACNB4, CLCN2, EDN3, ELANE, GABRA1, GABRD, GDNF, KCNQ3, RET, TCN2, TEK, JRK, PHOX2B, CILK1, SLURP1, XYLT1, XYLT2, RHBDF2, CHST14, EFHC1, NLRP3, TWIST2
